ZNF33A (zinc finger protein 33A)
Homo sapiens, ChEA3 tissue library, colon

Content: genes co-expressed with the factor in samples of this tissue

Co-expressed genes (300):
ZNF33B, ARFGEF1, SPG11, TBL1XR1, SCAF11, PPM1A, GPBP1L1, PGGT1B, ZFP62, AKAP9, SMC5, UBN2, BRWD3, TASOR, SOS2, SP1, NIPBL, BLTP1, DDX17, DMXL1, UBR2, NRIP1, PHF3, PHKB, GCC2,
NSD3, MAP3K2, CHD9, NCOA2, DNAJC13, RC3H1, AFDN, GOLGA4, KIAA0232, TMEM168, DICER1, ZC3H11A, REV1, RPS6KA3, RALGAPA1, ZNF644, ERBIN, RAD50, ASH1L, SYNE2, BOD1L1, DMXL2, VPS13C, PRKAA1, FRYL,
SETD2, CD2AP, SEPSECS, SNX13, SENP6, FNBP1L, STRN, KDM5A, SECISBP2, MYSM1, PUM2, MARCHF7, BIRC6, PWWP2A, SETX, NR2C2, VPS8, HOOK1, SLK, KRIT1, ZNF514, ZKSCAN1, MLH3, RALGAPB, DMTF1,
C2CD5, VPS54, USP24, FCHO2, MON2, TRIP11, SACM1L, VPS36, CFAP44, PLCH1, ARHGAP5, KDM7A, NBR1, KTN1, ZDHHC23, DYRK1A, SACK1B, KLF3, EEIG2, LNX2, CASD1, ARID2, USP34, ECPAS, SH3D19,
ARFGEF2, SYNJ2BP, VWA8, GNAQ, STXBP5, ARHGAP42, ZNF587B, BRAF, AFTPH, FNDC3A, ATP11B, TUT7, ZNF75D, PANK3, ZBTB38, BPTF, DYRK2, XIAP, ANKRD12, SLC25A46, UTP14C, DENND11, UBE3A, CRYBG1, PTAR1,
VPS13D, SMCHD1, NCOR1, SH3BGRL2, APAF1, WWP1, TRIP12, N4BP2, RABGAP1L, TLK1, EPC2, DOCK1, KMT2C, EML4, LMBRD2, TTC3, CEP350, INO80D, EXOC4, MAN2A1, DIAPH2, ATP8A1, BICRAL, USF3, TMF1,
ZNF780B, BRD10, CCDC93, NDUFS1, CCDC14, ZDHHC21, CASK, SMG1, DLG1, BMP2K, COP1, CCDC186, KDM4C, SOS1, IBTK, ANKHD1, DYNC1LI2, AKAP11, OFD1, MYO5B, ZNF252P, ZNF782, LARP1B, RASA2, HEATR5B,
ATP8B1, RAPGEF5, CNOT1, SCAF8, ITSN2, IQGAP2, ATE1, DNAJB14, SMAD4, ATF7IP, BDP1, ROCK2, YTHDC2, BAZ2B, USP54, KMT2E, USP12, ZNF700, GAB1, MIA2, LCOR, RSBN1, NF1, DGKH, RAB3GAP2,
BRWD1, ZNF652, ZNF91, ZFC3H1, SPTBN1, ARHGAP21, MED13, CMTM4, MECOM, MTUS1, ZMYM2, USP25, EFCAB14, PRP4K, VPS13A, ZFYVE16, PBRM1, ZNF41, ARHGEF12, TM9SF3, PPP1R9A, ADD3, JMJD1C, PPP1CB, ZNF189,
CRYBG3, AGGF1, CEPT1, PATJ, LATS1, NKTR, RALGAPA2, SHLD2, LNPK, UFL1, MAGI3, MBNL3, AC026348.1, PCM1, LTN1, ZNF12, ZSCAN29, HERC1, ARFGEF3, NHLRC3, INPP4B, DSG2, IPO8, MYB, FAM117B,
DNAJC3, SLC38A1, PTBP3, TMEM181, RAVER2, ALMS1, KDM3B, PPM1B, EEA1, SLC25A24, MBOAT1, ZNF160, PTPRK, TRAPPC11, GDI2, THOC2, ACOX1, MSH3, SYTL2, LRRCC1, ZNF84, PNISR, NAPEPLD, CNOT6L, NBAS,
PPP6R3, FBXO34, ATP10B, RB1CC1, FAR1, XRN1, FARP2, CENPC, FMR1, ACAP2, SMARCA2, CHD7, CFTR, ABCD3, STXBP3, EPS15, CLMN, ZNF587, PAWR, MIA3, CTNND1, GOLGB1, MORC3, WASHC2C, ZNF655
